atomoxetine
Homo sapiens, Probes & Drugs

Targets (28):
- ADRA2B (adrenoceptor alpha 2B): biochemical pActivity 4.64
- CHRM1 (cholinergic receptor muscarinic 1): biochemical pActivity 4.55
- CYP1A2 (cytochrome P450 family 1 subfamily A member 2): biochemical pActivity 4.8
- CYP2D6 (cytochrome P450 family 2 subfamily D member 6 (gene/pseudogene)): biochemical pActivity 5.45
- CYP3A4 (cytochrome P450 family 3 subfamily A member 4): biochemical pActivity 4.9
- DRD3 (dopamine receptor D3): biochemical pActivity 4.58
- GRIN1 (glutamate ionotropic receptor NMDA type subunit 1): biochemical pActivity 4.7
- GRIN2A (glutamate ionotropic receptor NMDA type subunit 2A): blocker
- GRIN2B (glutamate ionotropic receptor NMDA type subunit 2B): blocker
- GRIN2C (glutamate ionotropic receptor NMDA type subunit 2C): blocker
- GRIN2D (glutamate ionotropic receptor NMDA type subunit 2D): blocker
- GRIN3A (glutamate ionotropic receptor NMDA type subunit 3A): blocker
- GRIN3B (glutamate ionotropic receptor NMDA type subunit 3B): blocker
- HRH1 (histamine receptor H1): biochemical pActivity 4.91
- HRH3 (histamine receptor H3): biochemical pActivity 4.52
- HTR2A (5-hydroxytryptamine receptor 2A): cellular pActivity 5.2
- HTR2B (5-hydroxytryptamine receptor 2B): cellular pActivity 4.6
- HTR2C (5-hydroxytryptamine receptor 2C): biochemical pActivity 4.92
- KCNH2 (potassium voltage-gated channel subfamily H member 2): biochemical pActivity 5.47; cellular pActivity 5.68
- KCNJ3 (potassium inwardly rectifying channel subfamily J member 3): inhibitor
- KLF10 (KLF transcription factor 10): cellular pActivity 4.0
- LEF: biochemical pActivity 4.9
- OPRK1 (opioid receptor kappa 1): partial agonist; biochemical pActivity 5.75
- OPRM1 (opioid receptor mu 1): biochemical pActivity 4.75
- SLC6A2 (solute carrier family 6 member 2): biochemical pActivity 8.4
- SLC6A3 (solute carrier family 6 member 3): inhibitor; biochemical pActivity 5.97; cellular pActivity 5.52
- SLC6A4 (solute carrier family 6 member 4): inhibitor; biochemical pActivity 8.05; cellular pActivity 6.75
- TSHR (thyroid stimulating hormone receptor): biochemical pActivity 4.5
